Organism: Homo sapiens
Source: miEAA, GO Annotations indirect mature

microRNAs (79):
- hsa-let-7c-5p
- hsa-miR-100-3p
- hsa-miR-1236-3p
- hsa-miR-124-3p
- hsa-miR-1277-5p
- hsa-miR-128-1-5p
- hsa-miR-128-2-5p
- hsa-miR-1470
- hsa-miR-149-3p
- hsa-miR-155-5p
- hsa-miR-16-5p
- hsa-miR-181a-5p
- hsa-miR-186-5p
- hsa-miR-192-5p
- hsa-miR-193a-3p
- hsa-miR-193b-3p
- hsa-miR-197-3p
- hsa-miR-1976
- hsa-miR-19a-3p
- hsa-miR-19b-3p
- hsa-miR-200c-3p
- hsa-miR-21-5p
- hsa-miR-2116-5p
- hsa-miR-215-5p
- hsa-miR-22-5p
- hsa-miR-222-3p
- hsa-miR-299-3p
- hsa-miR-302c-5p
- hsa-miR-3121-3p
- hsa-miR-3127-3p
- hsa-miR-3133
- hsa-miR-3184-5p
- hsa-miR-335-5p
- hsa-miR-34a-5p
- hsa-miR-3667-3p
- hsa-miR-3692-3p
- hsa-miR-3909
- hsa-miR-3925-3p
- hsa-miR-423-5p
- hsa-miR-4255
- hsa-miR-4290
- hsa-miR-4436b-5p
- hsa-miR-4523
- hsa-miR-4659a-3p
- hsa-miR-4659b-3p
- hsa-miR-4667-3p
- hsa-miR-4677-5p
- hsa-miR-4691-5p
- hsa-miR-4698
- hsa-miR-4705
- hsa-miR-4719
- hsa-miR-4728-5p
- hsa-miR-532-5p
- hsa-miR-6072
- hsa-miR-615-3p
- hsa-miR-622
- hsa-miR-642a-5p
- hsa-miR-6509-3p
- hsa-miR-6513-3p
- hsa-miR-6736-3p
- hsa-miR-6749-3p
- hsa-miR-6756-3p
- hsa-miR-6777-5p
- hsa-miR-6781-5p
- hsa-miR-6784-5p
- hsa-miR-6785-5p
- hsa-miR-6792-3p
- hsa-miR-6825-5p
- hsa-miR-6826-3p
- hsa-miR-6852-3p
- hsa-miR-6875-3p
- hsa-miR-6883-5p
- hsa-miR-6884-3p
- hsa-miR-6889-5p
- hsa-miR-6891-3p
- hsa-miR-7-5p
- hsa-miR-8063
- hsa-miR-92a-3p
- hsa-miR-96-3p

microRNA set: regulation of myelination (GO:0031641)
